Compounds and their targets, Probes & Drugs
Organism: Homo sapiens
Each line gives the genes, then the name.

FLT3 (biochemical pActivity 7.92); BTK (biochemical pActivity 7.33) -> RSH-7
FLT3 (biochemical pActivity 7.92); KDR (biochemical pActivity 6.75); FLT1 (biochemical pActivity 6.5) -> PD081775
FLT3 (biochemical pActivity 7.92); KIT (biochemical pActivity 6.62) -> PD081664
FLT3 (biochemical pActivity 8.0); MAP4K4 (biochemical pActivity 6.39); NTRK1 (biochemical pActivity 6.86) -> PD082528
FLT3 (biochemical pActivity 8.05); KIT (biochemical pActivity 6.75) -> PD083836
FLT3 (biochemical pActivity 8.07); AURKB (biochemical pActivity 6.1) -> PD083374
FLT3 (biochemical pActivity 8.15) -> PD085009
FLT3 (biochemical pActivity 8.15); MKNK2 (biochemical pActivity 6.64); MKNK1 (cellular pActivity 5.23) -> PD134368
FLT3 (biochemical pActivity 8.15; cellular pActivity 7.99) -> FLT3-IN-4
FLT3 (biochemical pActivity 8.3) -> PD082891
FLT3 (biochemical pActivity 8.3) -> PD084972
FLT3 (biochemical pActivity 8.3); MAP2K1 (inhibitor; biochemical pActivity 8.28; drug target); MAP3K1 (inhibitor; biochemical pActivity 7.51) -> E-6201
FLT3 (biochemical pActivity 8.3); MKNK2 (biochemical pActivity 6.7); MKNK1 (cellular pActivity 6.07) -> PD134369
FLT3 (biochemical pActivity 8.4) -> PD084443
FLT3 (biochemical pActivity 8.89; cellular pActivity 7.64) -> PD128304
FLT3 (biochemical pActivity 9.18); CDK2 (biochemical pActivity 7.59); CDK6 (biochemical pActivity 7.48) -> PD134367
FLT3 (biochemical pActivity 9.21); CDK6 (biochemical pActivity 7.07); CDK2 (biochemical pActivity 7.09) -> PD134355
FLT3 (biochemical pActivity 9.89); CCNA1 (biochemical pActivity 7.87); CDK2 (biochemical pActivity 7.87) -> PD134371
FLT3 (biochemical pActivity 9.9; cellular pActivity 9.22); IRAK1 (biochemical pActivity 8.79); IRAK4 (biochemical pActivity 9.62; cellular pActivity 9.05) -> IRAK1/4/pan-FLT3 Kinase-IN-1
FLT3 (cellular pActivity 10.0) -> TTT-3002
FLT3 (cellular pActivity 6.41) -> FLT3 kinase inhibitor  2HCl
FLT3 (cellular pActivity 7.15) -> PD081197
FLT3 (cellular pActivity 7.16) -> PD084527
FLT3 (cellular pActivity 7.16) -> PD084907
FLT3 (cellular pActivity 7.22) -> PD084491
FLT3 (cellular pActivity 7.28) -> PF15 (TFA)
FLT3 (cellular pActivity 7.44) -> PROTAC FLT-3 degrader 1
FLT3 (cellular pActivity 7.8); AXL (cellular pActivity 7.0) -> AZ14145845
FLT3 (cellular pActivity 7.82) -> PD082540
FLT3 (cellular pActivity 8.09) -> PD172044
FLT3 (cellular pActivity 8.13) -> PD172043
FLT3 (cellular pActivity 8.38); KDR (cellular pActivity 7.55) -> PD083372
FLT3 (cellular pActivity 8.57) -> FLT3 ligand-2
FLT3 (cellular pActivity 8.65) -> PD216510
FLT3 (cellular pActivity 8.9) -> PD216509
FLT3 (cellular pActivity 9.0) -> PD216511
FLT3 (cellular pActivity 9.01) -> PD216502
FLT3 (covalent) -> PD138987
FLT3 (covalent) -> PD138988
FLT3 (covalent) -> PD138996
